tetralogy
Homo sapiens, Harmonizome dataset GeneRIF Biological Term Annotations

Set type: biological term
Association: gene-biological term associations from literature-supported statements describing functions of genes
Measurement: association by literature curation

Genes (29):
ALDH1A2, APOE, COL1A1, CYBA, FBN1, GATA4, GATA6, GDF1, GJA1, GJA5, HAND1, HSPB1, JAG1, KCNH2, L1RE1, LPP, NKX2-5, NOTCH1, NPPB, NTRK3, PLXNA2, POPDC1, PRKAA1, RXRA, SNX8,
TBX1, VANGL2, VEGFA, ZFPM2
